# TG(20:3(5Z,8Z,11Z)/22:4(7Z,10Z,13Z,16Z)/22:5(7Z,10Z,13Z,16Z,19Z))

Organism: Homo sapiens
Source: Harmonizome dataset HMDB Metabolites of Enzymes
Set type: metabolite
Association: protein-metabolite associations by manual literature curation
Measurement: association by literature curation

Genes (34):
APOA1 APOA4 APOA5 APOB APOC3 APOE CD36 CEL CES1 CETP CPT1A CPT1B CPT2 DGAT1 DGAT2 LIPA LIPC LIPE LIPF LIPG LPL MGLL MOGAT1 MOGAT2 MOGAT3
MTTP P4HB PLB1 PNLIP PNLIPRP1 PNLIPRP2 PNPLA3 PNPLA4 SLC27A1

Link: http://www.hmdb.ca/metabolites/HMDB51262
